Compound: BENZOCAINE
Species: Homo sapiens
Database: Probes & Drugs

Targets (6):
- CYP1A2 (cytochrome P450 family 1 subfamily A member 2): biochemical pActivity 5.7
- CYP3A4 (cytochrome P450 family 3 subfamily A member 4): biochemical pActivity 4.8
- LMNA (lamin A/C): biochemical pActivity 5.1
- MAOA (monoamine oxidase A): biochemical pActivity 4.72
- RORC (RAR related orphan receptor C): biochemical pActivity 5.15
- SCN10A (sodium voltage-gated channel alpha subunit 10): inhibitor
